109 min post first-cleavage Ce
Caenorhabditis elegans, WormBase development annotations

The time period encompassing the 109th minute post first cleavage at 20 Centigrade with respect to Sulston's lineage tree.

Identifier: WBls:0000220
Parent terms: is a occurrent; is a C. elegans life stage occurring during gastrulation; part of gastrulating embryo Ce

Genes expressed at this stage: WBPaper00040986 (18):
- end-1 (GATA-type domain-containing protein)
- sdz-28 (BTB domain-containing protein)
- hmg-11 (HMG)
- egl-27 (Egg-laying defective protein 27;GATA-type domain-containing protein)
- aptf-4 (Transcription factor aptf-4)
- tbx-38 (T-box protein 38)
- med-2 (GATA-type domain-containing protein)
- pal-1 (Homeobox protein pal-1)
- nhr-2 (Nuclear hormone receptor family member nhr-2)
- F38C2.7 (C3H1-type domain-containing protein)
- tbx-11 (Putative T-box protein 11)
- lsy-27 (Zinc finger protein lsy-27)
- sdz-38 (C2H2-type domain-containing protein)
- ref-1 (Regulator of fusion ref-1)
- hnd-1 (Hand transcription factor 1)
- tbx-8 (T-box transcription factor tbx-8)
- end-3 (GATA-type domain-containing protein)
- B0310.2 (C2H2-type domain-containing protein;Putative zinc finger protein B0310.2)
